Disease: Diamond-Blackfan anemia 6
Species: Xenopus tropicalis
Database: Alliance of Genome Resources disease annotations
Description: A Diamond-Blackfan anemia that has material basis in heterozygous mutation in the RPL5 gene on chromosome 1p22.1.
Identifier: DOID:0111879
Synonyms: Aase Smith Syndrome 2; Aase-Smith syndrome II; anemia and triphalangeal thumbs; congenital anemia and triphalangeal thumbs; DBA6; hypoplastic anemia-triphalangeal thumbs, Aase-Smith type
Parent terms: is a autosomal dominant disease; is a Diamond-Blackfan anemia
Evidence codes: IEA electronic annotation

Associated genes (1):
- rpl5 (ribosomal protein L5): implicated via orthology, IEA based on RPL5 (Hsa), Rpl5 (Mmu)
